Organism: Danio rerio
Source: Gene Ontology annotations
Aspect: biological process
Evidence codes: IEA electronic annotation

Genes annotated directly (1):
- slc45a4b (solute carrier family 45 member 4b): involved in, IEA

GO term: polyamine transmembrane transport
The process in which a polyamine macromolecule is transported across a membrane.
Identifier: GO:1902047
Parent terms: is a polyamine transport; is a transmembrane transport
